GO term: L-glutamate gamma-semialdehyde dehydrogenase (NAD+) activity
Species: Sus scrofa
Database: Gene Ontology annotations
Description: L-glutamate 5-semialdehyde + NAD+ + H2O = L-glutamate + NADH + 2 H+.
Identifier: GO:0003842
Parent terms: is a aldehyde dehydrogenase (NAD+) activity
Aspect: molecular function
Evidence codes: IBA biological aspect of ancestor; IEA electronic annotation

Genes annotated directly (1):
- ALDH4A1 (aldehyde dehydrogenase 4 family member A1): enables, IEA; IBA
